Organism: Homo sapiens
Source: Harmonizome dataset TargetScan Predicted Conserved microRNA Targets
Set type: microRNA
Association: target gene-microRNA associations predicted using conserved miRNA seed sequences
Measurement: association by computational motif search

Genes (303):
TMEFF2, UXS1, LRCH1, FRMD4B, ZNF275, SLC25A13, SLC9A6, METAP1, NTM, PRKD1, OPRK1, ASB7, KIF26B, VAT1L, ABCC12, STX3, SETD7, HSF5, KPNA1, SMAD1, NDUFA6, PALM2AKAP2, N4BP1, SERP1, MYRIP,
SPCS3, PTPN1, SLC22A3, RNF169, LUC7L3, DENND2B, FMNL3, MAP3K20, ADGRL2, CETN2, DOLPP1, CAPRIN1, UBE2O, PIANP, RALGAPB, SLIT1, SIDT2, TTC38, TDG, SPOCK3, RASAL1, PTGIS, MATR3, DDN, NKRF,
DNAJC3, MCU, WHRN, SRSF2, DSEL, HAS3, PCDH8, SPTSSB, PUS7, ATP2A3, GGT7, VAT1, STK39, CACNB4, SF3B3, RIPOR2, NEMF, STYX, CELF6, MARCHF5, GNA12, NR4A3, LRRC20, CTNNB1, TP53INP1,
USP38, PDRG1, HSPA9, ADAM11, ADCY3, GRB2, EFNB1, NAGA, SORBS1, ZBTB7B, NREP, MINAR1, DOK4, FOXP1, DCDC1, RNF214, KCNK10, SEMA7A, RAB11FIP4, UBN2, SLC25A22, PABIR1, MAPK9, STK24, BAZ2B,
JPH3, TMEM245, PRKG1, PER2, KLF7, NFIA, CHIC2, LIX1, KATNIP, RAPH1, MKX, NAA40, SMAD4, SNTB2, C1orf21, GPD1L, VKORC1, TCF21, SH3D19, PEX5L, SRGAP1, PTEN, AKAP6, AKAP7, INTS6,
KDM5A, DYRK1B, CALML4, ISL1, SRSF8, CHD3, JARID2, ABL2, MDGA1, PUM2, EFNB2, MYO19, TEX261, SAMD4B, SCUBE3, PLXNA3, MAPK7, GRAMD2A, KCNQ3, HOXC11, SFRP5, CRKL, KPNA4, XRN1, GRSF1,
KRT80, PHKA2, PLEKHA6, AHCYL1, LRRC3, LIMS1, SYNCRIP, ARF3, FOXG1, PTK2B, GARRE1, ZNF2, WDR26, CLMN, FGF14, ZCCHC3, NUFIP2, TAL1, DPH6, GFRA2, ITGA5, ACTR3B, PDIK1L, FNDC3B, SASH1,
KIAA0040, PLCG1, SLC30A7, PPP3CA, MAEA, CRHR1, SGCD, SHISA7, LTBP2, PHLDB1, PDPK1, MRPL19, FBXL17, CDK14, THSD4, PPM1F, UNC5A, RAB18, NCS1, TSC22D3, PTBP2, NECAP1, REEP2, ANKS1B, SMIM14,
PRKACA, JPH4, ASPNAT, NHLH1, YPEL2, CSRNP1, CPEB1, ABR, SH3KBP1, CASKIN1, GSC, CREB5, FSTL4, ZBTB39, MARK2, MCTP2, ENAH, TFAP2A, ZNF831, EIF2S2, RNF8, ATP6V1D, MAPRE3, ARHGAP24, RNF44,
CTPS1, H3-3B, JPT1, SPPL2B, HOOK3, ESRRA, CHST11, CELSR2, IRF1, ARK2C, CRTC2, IVNS1ABP, ANKIB1, PYGB, CASK, FRAS1, EPB41L1, PRKAA2, BRSK1, TBC1D30, SRSF3, NALF2, DUSP16, PHF19, TRIOBP,
PURB, GOLGA7B, BRAP, CDC73, SORCS1, SYNGAP1, VSTM4, SARM1, SCML4, ZIC1, DRP2, PPP3R1, REEP3, EIF4EBP2, NFIB, IER2, CHIC1, LRP6, DCUN1D2, CNP, AKAP13, GPCPD1, CTNS, AIF1L, POM121C,
ZFP3, GALNT10, SLC38A12, DICER1, SSH1, CAMKV, ONECUT2, SLC39A9, HAPSTR1, NXPH3, GPR26, LDLR, PEAK1, POM121, BEAN1, SEMA6A, PSKH1, PHF21A, TRIM25, ATG13, INO80D, MEX3A, SMURF1, GATAD2B, LHFPL4,
RRP15, TFAP2B, TECPR2

Set: hsa-miR-4708-3p
Link: http://www.targetscan.org/cgi-bin/targetscan/vert_70/targetscan.cgi?mirg=hsa-miR-4708-3p
